intestinal disease
Rattus norvegicus, Rat Genome Database disease ontology annotations

A gastrointestinal system disease that is located in the intestine.

Identifier: DOID:5295
Synonyms: intestinal diseases
Parent terms: is a gastrointestinal system disease
Child terms with annotated genes: inflammatory bowel disease (411); intestinal schistosomiasis (18); inguinal hernia (65); sitosterolemia (2); enterokinase deficiency (1); intestinal infectious disease (6); intestinal atresia (14); short bowel syndrome (4); protein-losing enteropathy (6); trichuriasis (3); rectal disease (4664); mesenteric vascular occlusion (4); cecal disease (8); intestinal perforation (5); Peutz-Jeghers syndrome (2); duodenum disease (106); colonic disease (4717); Cronkhite-Canada syndrome (45); diverticulitis (4); intestinal obstruction (165); Whipple disease (1); Intestinal Fistula (5); Ileal Diseases (10); Intestinal Neoplasms (4491); Enterocolitis (60); Parasitic Intestinal Diseases (13); Malabsorption Syndromes (157); Steatorrhea (4); Mesenteric Ischemia (4); Intestinal Ischemia (47); Enteritis (21); Drug-Induced Enteropathy (4); bowel dysfunction (174)
Further genes annotated only to more specific terms: 5191
Evidence codes: IDA direct assay; IEP expression pattern; ISO sequence orthology

Genes annotated directly (19):
- Bax (BCL2 associated X, apoptosis regulator): treatment, IEP PMID:24228095
- Bcl2 (BCL2, apoptosis regulator): treatment, IDA PMID:24228095
- Bdnf (brain-derived neurotrophic factor): treatment, IDA PMID:32120967
- Bmpr1a (bone morphogenetic protein receptor type 1A): ISO PMID:11381269; ISO PMID:16525031; ISO PMID:16685657
- Casp3 (caspase 3): IEP PMID:24228095
- Ddit3 (DNA-damage inducible transcript 3): ISO from CTD PMID:20668000
- Gch1 (GTP cyclohydrolase 1): treatment, IEP PMID:33967762
- Il17f (interleukin 17F): treatment, IEP PMID:31496325
- Muc2 (mucin 2, oligomeric mucus/gel-forming): treatment, IDA PMID:22293291
- Myo5b (myosin Vb): ISO from CTD PMID:18724368
- Nod2 (nucleotide-binding oligomerization domain containing 2): ISO PMID:20646002
- Nos2 (nitric oxide synthase 2): ISO from CTD PMID:11713966
- Ntrk2 (neurotrophic receptor tyrosine kinase 2): treatment, IDA PMID:32120967
- P3h2 (prolyl 3-hydroxylase 2): ISO from OMIA PMID:25860808
- Ppif (peptidylprolyl isomerase F): ISO from CTD PMID:20668000
- Samd9 (sterile alpha motif domain containing 9): ISO from CTD PMID:27182967
- Sgo1 (shugoshin 1): ISO from CTD PMID:25282101
- Slc10a2 (solute carrier family 10 member 2): ISO PMID:9109432
- Sod2 (superoxide dismutase 2): treatment, IDA PMID:26301045
